# Infection

Organism: Rattus norvegicus
Source: miEAA, miRWalk Diseases mature

microRNAs (1):
- rno-miR-328a-3p
